Disease: Cholangitis, Sclerosing
Species: Homo sapiens
Database: Comparative Toxicogenomics Database
Identifier: MESH:D015209

Marker or mechanism genes (6):
- ABCB4 (ATP binding cassette subfamily B member 4): PMID 16472600, 29808285
- BCL2L11 (BCL2 like 11): PMID 21151127
- HIF1A (hypoxia inducible factor 1 subunit alpha): PMID 22271822
- MST1 (macrophage stimulating 1): PMID 21151127
- NOS2 (nitric oxide synthase 2): PMID 12612912
- UBASH3A (ubiquitin associated and SH3 domain containing A): PMID 27992413
